# HOXA4 (homeobox A4)

Organism: Homo sapiens
Source: ChEA3 tissue library, breast
Content: genes co-expressed with the factor in samples of this tissue

Co-expressed genes (300):
HOXA1, HOXA5, MARVELD1, HOXA7, YBX3, SLC9B2, FUOM, DZIP1, TMEM256-PLSCR3, CHCHD6, EGFLAM, KLF5, TLCD3A, EFNB3, AVEN, FOXC2, KLK9, AVPI1, TMEM102, NOB1, C17orf100, SGK1, FBLN5, DNER, METAP1,
CD109, MYC, GSTP1, TRIM29, LY6K, C1QL1, SMARCB1, RPL11, SNAI2, NFE2L2, NUDT11, TGFBI, CLTB, PDLIM4, SLC18B1, FSCN1, POLR1D, ANXA8, IL20RB, CBR1, S100A10, TRIM7, ADH5, PTMS, MYPOP,
SPESP1, SIRPA, CD59, ECHDC1, MOSPD3, TRIP6, TWIST2, TRNP1, FOXD1, PHLDA3, SLC25A11, RIPK4, HADHA, HDDC2, DMKN, HSF2BP, NDEL1, TMEM177, BCL2L2-PABPN1, NETO2, MAP2K5, EOGT, ATF4, MGST1, BCL2L2,
SLC16A1, HMGN3, PRKACA, FABP5P7, SF3A1, HIRA, S100A3, HIGD2A, EFNB2, COPS8, AKR1C1, ZNF362, CSNK1E, TSLP, UGP2, HOXD13, DEXI, COX5A, KCTD4, GNAI1, TPM2, RNF167, HDHD5, YBX1, CHCHD10,
C1QBP, IRX4, CNTNAP3P2, CTC-518B2.8, SOX7, INPP1, RP11-187C18.3, ERICH5, POPDC3, NOP16, FSTL3, POGLUT2, PXDC1, MYO1E, PCDHGC3, KANK1, GJC2, TPRG1L, PINK1, ATP5PO, SYN2, EFNB1, FMNL2, MICALL1, RP1-172H20.4,
PRCC, MRGPRX4, C22orf23, UBAC1, PPP1R14C, NCS1, PON2, TP63, GJB5, OR1F1, MRPL4, SLC66A2, PORCN, PJA1, BNC1, DDT, IGFBP6, COL4A6, NTF4, GPR87, RND3, COPS6, RGS20, RTL8A, AK4P1,
WASF1, TNS4, EHBP1, C1orf116, PRIMA1, DASS-161H22.6, AFAP1L1, CACHD1, OVCA2, EMC7, PERP, ELP5, DUSP7, PLAGL1, SUGCT, CES2, RPS6KA2, LRFN3, MT1X, SERPINB5, RAB7A, EIF5A, FTH1, FMN2, TMEM237,
ARL2BP, FDFT1, CAV1, ELOVL4, ABLIM3, EIF3L, HNRNPAB, RNF145, NALF2, PRSS12, RPL22L1, CD276, ID1, CRTAP, ANXA8L1, ETS2, ARPC1A, HRCT1, ZC3H18, KRT7, TSPO, MAB21L1, FAM167B, IL18, RHOQ,
CSTA, MMP28, PRSS16, MAPRE3, RYK, IMP4, THSD1, KRT81, ATP6V1E1, SNRPA, UFSP1, SPDYE17, STX12, POLR2A, CLDN17, AC007237.2, UBL7, CALD1, NDFIP2, RAB38, CMC4, CADM3, HPS5, TUBB6, SOAT2,
RWDD1, NAA80, ETHE1, TEX261, ANP32B, ESD, SLC25A1P5, TMEM198, GALR2, CNRIP1, PGAP4, R3HCC1, IFNWP19, BMAL1, TMEM242, FASTKD1, MGST2, PEMT, BTG3, PLOD3, PLEKHG5, HOXA2, RP11-216L13.17, SUCLG1, RP11-251G23.2,
RBPMS, RP11-66N11.6, MRPL44, ZYX, RRAGA, RRP9, ZNF503, BCKDK, ATP5F1D, PRELID1, SCARB1, LAMB1, SNX7, DEMA1, HSPB2-C11orf52, KRT9, PDCD2L, ANGPTL4, TUBB4A, KRT5, PDIA5, AKT1S1, NHP2, RABGGTA, IFNGR1,
ALKBH2, RP11-88I21.1, TYR, RNASE7, MPZL1, RPL26, DLK2, DEPDC7, MACROH2A2, CH507-42P11.2, ATP5PF, NKX2-5, ARHGEF5, PITPNB, FGFBP1, YDJC, MRPL37, EXOSC4, ANKS1A, PPP3CC, FRG1CP, NUS1, BMP2, ROS1, SERPINE2
